L-glutamine, sodium:proton antiporter activity
Rattus norvegicus, Gene Ontology annotations

Enables the transfer of a solute or solutes from one side of a membrane to the other according to the reaction: H+(in) + L-glutamine(out) + Na+(out) = H+(out) + L-glutamine(in) + Na+(in).

Identifier: GO:0140830
Parent terms: is a L-glutamine transmembrane transporter activity; is a sodium:proton antiporter activity; is a amino acid:monoatomic cation antiporter activity
Aspect: molecular function
Evidence codes: EXP inferred from experiment; IDA direct assay; IEA electronic annotation; ISO sequence orthology; ISS sequence or structural similarity

Genes annotated directly (2):
- Slc38a3 (solute carrier family 38, member 3): enables, EXP PMID:10619430; IDA PMID:11742981; IDA PMID:11850497; EXP PMID:16249471; 8 more
- Slc38a5 (solute carrier family 38, member 5): enables, EXP PMID:11698233; IDA PMID:15218073; IDA PMID:16249471; IDA PMID:22821889; 3 more
